# MP:0004121 abnormal sarcolemma morphology

Organism: Mus musculus
Source: Enrichr library MGI Mammalian Phenotype 2017
Set type: genes associated with a phenotype

Genes (11):
- Cav3 (caveolin 3)
- Synm (synemin, intermediate filament protein)
- Capn3 (calpain 3)
- Col12a1 (collagen, type XII, alpha 1)
- Lama2 (laminin, alpha 2)
- Col13a1 (collagen, type XIII, alpha 1)
- Chkb (choline kinase beta)
- Sgcb (sarcoglycan, beta (dystrophin-associated glycoprotein))
- Ank1 (ankyrin 1, erythroid)
- Dmd (dystrophin, muscular dystrophy)
- Ptcd2 (pentatricopeptide repeat domain 2)
